GO term: catecholamine uptake
Species: Caenorhabditis elegans
Database: Gene Ontology annotations
Description: The directed movement of catecholamine into a cell.
Identifier: GO:0090493
Parent terms: is a organic hydroxy compound transport; is a nitrogen compound transport
Child terms with annotated genes: dopamine uptake (3)
Aspect: biological process
Evidence codes: IEA electronic annotation

Genes annotated directly (1):
- dat-1 (Sodium-dependent dopamine transporter): involved in, IEA

Further genes annotated to more specific terms (2):
- cat-1 (Major facilitator superfamily (MFS) profile domain-containing protein)
- mapk-15 (Mitogen-activated protein kinase 15)
